Organism: Xenopus tropicalis
Source: Gene Ontology annotations
Aspect: biological process
Evidence codes: IEA electronic annotation

Genes annotated directly (3):
- LOC116411693 (tachykinin-like peptide): acts upstream of or within, IEA
- tac1 (tachykinin precursor 1): acts upstream of or within, IEA
- tac3 (tachykinin precursor 3): acts upstream of or within, IEA

GO term: tachykinin receptor signaling pathway
A G protein-coupled receptor signaling pathway initiated by tachykinin binding to its receptor on the surface of a target cell, and ending with the regulation of a downstream cellular process. Tachykinin is a short peptide with the terminal sequence (Phe-X-Gly-Leu-Met-NH2).
Identifier: GO:0007217
Synonyms: tachykinin signalling pathway
Parent terms: is a G protein-coupled receptor signaling pathway
